Set: PMC6151027-12864 2018 5080 MOESM4 ESM.xlsx-Triacylglycerol Synthesis 14 AR-Symbol AR
Species: Homo sapiens
Database: Enrichr library Rummagene transcription factors
Study: PMC6151027
Set type: gene sets mined from supplementary tables of open-access papers
Resource: https://rummagene.com/

Genes (14):
ABHD5 AGPAT2 AGPAT3 DBT ELOVL1 ELOVL2 ELOVL6 GPAM GPAT3 LPCAT3 LPIN1 LPIN2 MOGAT1 PLPP3
